Organism: Mus musculus
Source: singleCellBase
Tissue: Pancreas

Markers, PMID 30737258 (1):
- Tek (TEK receptor tyrosine kinase)

Cell type: Blood cells, Pancreas
Papers: Defining multistep cell fate decision pathways during pancreatic development at single-cell resolution
